Organism: Mus musculus
Source: miEAA, miRWalk GO mature

microRNAs (2):
- mmu-miR-17-5p
- mmu-miR-301b-3p

microRNA set: GO0003678 dna helicase activity
